# CST complex

Organism: Sus scrofa
Source: Gene Ontology annotations
Aspect: cellular component
Evidence codes: IBA biological aspect of ancestor; IEA electronic annotation

A complex formed by the association of Cdc13 (CTC1 in mammals) with Stn1 in yeast (OBFC1 in mammals) and Ten1 protein (also TEN1 in mammals) with single-stranded telomeric DNA. The CST complex plays a role in telomere protection.

Genes annotated directly (3):
- CTC1 (CST telomere replication complex component 1): part of, IBA; IEA
- STN1 (STN1 subunit of CST complex): part of, IEA; IBA
- TEN1 (TEN1 subunit of CST complex): part of, IEA; IBA

Identifier: GO:1990879
Parent terms: is a nuclear telomere cap complex
